# MTERF4 (mitochondrial transcription termination factor 4)

Organism: Homo sapiens
Source: ChEA3 tissue library, hematopoietic
Content: genes co-expressed with the factor in samples of this tissue

Co-expressed genes (300):
RP11-378J18.6, CRYBB1, CTD-2593A12.3, AC004893.10, RP11-290D2.5, ARSI, PHB1P5, TRGV4, RP11-17P16.2, NACAP6, ADNP2, PHB1P6, RP11-263I1.1, TAS1R2, ERICH6, UBTFL7, OR13F1, DPY19L4, CTD-2576D5.3, GTF2IP9, ZNF680P1, AC079325.5, CTC-311G1.2, ATPSCKMT, OXLD1,
VN1R35P, RGPD5, AC226150.3, CUBN, RP11-485B17.10, CLPSL2, RP11-386I14.3, ABCA1, FHIT, SPINK6, AC002985.3, NPM1P49, TMCO6, CUBNP3, OR52H2P, TRAJ41, OR2M3, RP11-334A14.2, AL031601.4, RP1-37M3.8, HLA-DPB1, RPS20P31, PEX3, TRAJ45, AP000648.6,
IGLV3-2, RP1-302G2.5, TRAJ46, TRAJ47, FOXO1, RP3-341D10.1, RPS4XP16, PDCD1LG2, MAGOH2P, UBE2V1P8, SOS1, RP11-250H24.6, ZNF778, AC073464.7, CEP97, MTND1P33, RP11-492O8.1, DRGX, XXBAC-BPGBPG24O18.1, OR2M1P, MARS2, MRPS18CP6, RP11-1109M24.14, KRT8P13, RP13-488H8.1,
HEATR5B, LCN10, COX6CP11, GNL3LP1, RP11-249L21.2, FBXO8, HS1BP3, JHY, TRAJ42, RPS20P20, CTD-2554C21.1, TRIM54, NDUFB5, THUMPD1, KCNH8, ARL5B, SDHC, RLIMP1, IGSF1, AKIRIN1P1, REREP2Y, NMNAT1, RP11-397E7.2, PPP2R2B, AP5S1,
DEFB105B, RP11-750I4.2, NLRC5, ZGRF1, RP11-747H7.1, SUMO2P4, MRPL37P1, WWP1, HRK, CTD-2647E9.1, PTBP2, OR2M5, HMGB3P14, ARHGEF7, RP11-817O13.1, PHACTR4, RP11-351O1.4, RP11-301G23.1, FOXO1B, ENPP5, DUSP5P2, AC009091.1, PPP1CB, RP11-15J10.8, CLMN,
RP11-691N7.6, LEP, IFT80, SMIM11B, WDR27, DDX3Y, RP1-172N19.3, PZP2P, ANXA2R, OLFM3, RP11-462D18.2, RBPJP2, PLSCR4, CTC-493P15.2, WDR93, PSPC1P1, PCDH9, VEZT, RP11-409K20.7, ELOVL7, GRK5, RP11-740N7.4, IL17D, RP13-395E19.4, PCMTD1P7,
SAMD11P1, LSP1P3, OR14A2, CLEC4A, CFI, CDK3, NCOA3, ETF1P2, KIF19, DNAJA1P3, OR13C5, SKP1P1, ARRDC3, ST13P20, UBE3D, CDK7, SUGT1P2, ATG9B, AL109927.1, KLK7, UBE2W, RB1CC1, KPNA6, B4GALT4, BORCS8-MEF2B,
ZNF682, RP11-573C10.1, C1QTNF9, MTND5P26, GDAP2, PCYT1B, CTD-2339M3.1, WHAMMP3, RGPD6, GRHL2, RSBN1, LGALS9B, EPHA8, PIAS2, SUMO2P15, LIMCH1, FXYD2, CHD7, TCF23, ZNF528, FLAD1, ORMDL1, SLC25A4, AMY2A, ZFYVE1,
AL049829.1, RP11-261B23.2, SDR42E1, RP11-745A24.1, RNF180, SLC30A2, MSH5, WDR82P2, KBTBD11-OT1, GPC5, LRIG1, JRKL, RP1-76C18.1, MTND4P25, PPP1R2, RPL23AP64, TMEM87A, RP13-313G19.2, GMFG, OTUD7B, CACNA1G, HNRNPH1, TRMT10B, ERN2, NOS2P3,
RTP4, CTD-2583A14.10, CLDN22, RP11-673D15.9, NADSYN1, DDX50P1, GS1-124K5.2, HERC2P8, ATP6V0A1, RP11-144C15.1, FOXB1, KIRREL3, BNIP3P37, SULT2A1, KCNN1, TNIP3, TCF24, AF111168.1, ARB2A, HERC2P5, C18ORF21, C20orf144, ZNF669, MRPS14, VN1R12P,
PDCL, CTD-2132N18.3, PHF11, CDK10, TAS2R10, ANKRD20A2P, SLC22A17, ABCA6, ANKRD28, DYNC2LI1, RPL7AP34, RP11-5O23.1, KDM6A, RPS29P20, HLA-DRA, ERP27, MAS1, RP4-657E11.10, TSPAN31, ACACB, RP11-820I16.2, USP41P, ARSF, MIR9-1HG, CCDC175,
RP11-328C8.2, TSLIG2, ZFTRAF1, AOX2P, AC093642.5, ZNF875, ZNF500, RP11-820K3.3, MUC15, CACNA1S, NSUN4, RP5-961K14.2, E2F7, TNNI3K, C7, MYT1, ZNF154, HAP1, OCM, FUCA1, ZIK1, C16orf54, ABLIM2, CHMP4C, SLC5A1
